# Renal Dysplasia

Organism: Homo sapiens
Source: Harmonizome dataset DisGeNET Gene-Disease Associations
Set type: disease
Association: gene-disease associations curated from genetic association studies
Measurement: genetic association by data aggregation from genome-wide association and other genetic association studies

Renal dysplasia is a form of renal malformation in which the kidney(s) are present but their development is abnormal and incomplete. Renal dysplasia can be unilateral or bilateral (see these terms), segmental, and of variable severity, with renal aplasia corresponding to extreme dysplasia. (Orphanet Rare Disease Ontology, Orphanet_93108)

Genes (94):
- CPLANE1 (ciliogenesis and planar polarity effector complex subunit 1)
- SLC2A4 (solute carrier family 2 member 4)
- CTNNB1 (catenin beta 1)
- CDKL5 (cyclin dependent kinase like 5)
- TGFB1 (transforming growth factor beta 1)
- SRGAP1 (SLIT-ROBO Rho GTPase activating protein 1)
- SURF1 (SURF1 cytochrome c oxidase assembly factor)
- PBX1 (PBX homeobox 1)
- POMT1 (protein O-mannosyltransferase 1)
- PIGQ (phosphatidylinositol glycan anchor biosynthesis class Q)
- NDUFAF3 (NADH:ubiquinone oxidoreductase complex assembly factor 3)
- POMT2 (protein O-mannosyltransferase 2)
- PIEZO2 (piezo type mechanosensitive ion channel component 2)
- GATA3 (GATA binding protein 3)
- TP63 (tumor protein p63)
- KCNA1 (potassium voltage-gated channel subfamily A member 1)
- FKRP (fukutin related protein)
- SDCCAG8 (SHH signaling and ciliogenesis regulator SDCCAG8)
- QRSL1 (glutaminyl-tRNA amidotransferase subunit QRSL1)
- MIP (major intrinsic protein of lens fiber)
- MET (MET proto-oncogene, receptor tyrosine kinase)
- APC (APC regulator of Wnt signaling pathway)
- RMND1 (required for meiotic nuclear division 1 homolog)
- SCO2 (synthesis of cytochrome C oxidase 2)
- PIGP (phosphatidylinositol glycan anchor biosynthesis class P)
- GREB1L (GREB1 like retinoic acid receptor coactivator)
- USP9X (ubiquitin specific peptidase 9 X-linked)
- BICC1 (BicC family RNA binding protein 1)
- EYA1 (EYA transcriptional coactivator and phosphatase 1)
- IFT140 (intraflagellar transport 140)
- EXOC3L2 (exocyst complex component 3 like 2)
- NPHP3 (nephrocystin 3)
- ZNF148 (zinc finger protein 148)
- KIAA0586 (KIAA0586)
- CEP55 (centrosomal protein 55)
- ITGB4 (integrin subunit beta 4)
- GLI3 (GLI family zinc finger 3)
- PAX2 (paired box 2)
- STXBP1 (syntaxin binding protein 1)
- CASK (calcium/calmodulin dependent serine protein kinase)
- SALL1 (spalt like transcription factor 1)
- ARX (aristaless related homeobox)
- CITED1 (Cbp/p300 interacting transactivator with ED-rich tail 1)
- ITGA6 (integrin subunit alpha 6)
- RET (ret proto-oncogene)
- FKTN (fukutin)
- SCN2A (sodium voltage-gated channel alpha subunit 2)
- TBX1 (T-box transcription factor 1)
- DYNC2H1 (dynein cytoplasmic 2 heavy chain 1)
- RAPGEF5 (Rap guanine nucleotide exchange factor 5)
- GPC3 (glypican 3)
- NOTCH2 (notch receptor 2)
- SIK1 (salt inducible kinase 1)
- PKD1 (polycystin 1, transient receptor potential channel interacting)
- BRAF (B-Raf proto-oncogene, serine/threonine kinase)
- PIGN (phosphatidylinositol glycan anchor biosynthesis class N)
- TBC1D1 (TBC1 domain family member 1)
- COQ7 (coenzyme Q7, hydroxylase)
- PNKP (polynucleotide kinase 3'-phosphatase)
- BMP4 (bone morphogenetic protein 4)
- NEUROD2 (neuronal differentiation 2)
- CDCA8 (cell division cycle associated 8)
- JAG1 (jagged canonical Notch ligand 1)
- NR3C1 (nuclear receptor subfamily 3 group C member 1)
- LMX1B (LIM homeobox transcription factor 1 beta)
- ITGA8 (integrin subunit alpha 8)
- NDUFB8 (NADH:ubiquinone oxidoreductase subunit B8)
- SIX2 (SIX homeobox 2)
- WDR19 (WD repeat domain 19)
- MBTPS2 (membrane bound transcription factor peptidase, site 2)
- HGF (hepatocyte growth factor)
- TRIM8 (tripartite motif containing 8)
- KDM6A (lysine demethylase 6A)
- LHX1 (LIM homeobox 1)
- LARGE1 (LARGE xylosyl- and glucuronyltransferase 1)
- GNAO1 (G protein subunit alpha o1)
- SIX5 (SIX homeobox 5)
- SHANK3 (SH3 and multiple ankyrin repeat domains 3)
- PLVAP (plasmalemma vesicle associated protein)
- MMP7 (matrix metallopeptidase 7)
- BNC2 (basonuclin zinc finger protein 2)
- TBX18 (T-box transcription factor 18)
- NDUFS2 (NADH:ubiquinone oxidoreductase core subunit S2)
- HSP90AA1 (heat shock protein 90 alpha family class A member 1)
- SIX1 (SIX homeobox 1)
- PLEC (plectin)
- IFNG (interferon gamma)
- CSPP1 (centrosome and spindle pole associated protein 1)
- DACH1 (dachshund family transcription factor 1)
- UPF3B (UPF3B regulator of nonsense mediated mRNA decay)
- SLC25A22 (solute carrier family 25 member 22)
- TCF21 (transcription factor 21)
- FIBP (FGF1 intracellular binding protein)
- BMP7 (bone morphogenetic protein 7)

Link: https://www.disgenet.org/browser/0/1/0/C3275898
